# lipid catabolic process

Organism: Caenorhabditis elegans
Source: Gene Ontology annotations
Aspect: biological process
Evidence codes: IBA biological aspect of ancestor; IDA direct assay; IEA electronic annotation; IGI genetic interaction; IMP mutant phenotype

The chemical reactions and pathways resulting in the breakdown of lipids, compounds soluble in an organic solvent but not, or sparingly, in an aqueous solvent.

Genes annotated directly (5):
- fil-1 (Lipase): involved in, IDA PMID:19416714; IEA; IBA
- lipl-1 (Lipase lipl-1): involved in, IGI with lipl-3 PMID:23604316; IEA
- lipl-3 (Lipase lipl-3): involved in, IGI with lipl-1 PMID:23604316; IEA
- paf-1 (1-alkyl-2-acetylglycerophosphocholine esterase): involved in, IDA PMID:15340150
- paf-2 (Platelet-activating factor acetylhydrolase homolog 2): involved in, IDA PMID:15340150; IMP PMID:15340150

Genes annotated directly: involved in, IEA (19):
atgl-1, B0524.2, C03H5.4, C07E3.9, C45B2.6, D1054.1, gtnt-47, hosl-1, ipla-3, ipla-4, ipla-5, ipla-6, ipla-7, lipl-2, lipl-5, plc-2, plc-4, pll-1, Y69A2AL.2

Genes annotated directly: involved in, IEA; IBA (15):
- lips-13 (LIPaSe related)
- fil-2 (Lipase)
- lips-11 (LIPaSe related)
- lips-3 (Lipase)
- lips-8 (Lipase)
- lips-15 (LIPaSe related)
- lips-7 (LIPaSe related;Triacylglycerol lipase)
- lips-12 (LIPaSe related)
- lips-2 (LIPaSe related)
- lips-17 (LIPaSe related)
- lips-9 (LIPaSe related)
- lips-1 (Lipase)
- lips-6 (LIPaSe related)
- lips-10 (LIPaSe related)
- lips-5 (Lipase)

Further genes annotated to more specific terms (108):
- abhd-12 (Serine aminopeptidase S33 domain-containing protein)
- abhd-3.1 (AB hydrolase-1 domain-containing protein)
- abhd-3.2 (AB hydrolase-1 domain-containing protein;Protein abhd-3.2)
- acaa-2 (3-ketoacyl-CoA thiolase, mitochondrial)
- acdh-10 (putative medium-chain specific acyl-CoA dehydrogenase 10, mitochondrial)
- acdh-5 (medium-chain acyl-CoA dehydrogenase)
- acdh-6 (putative acyl-CoA dehydrogenase 6)
- acdh-7 (Medium-chain specific acyl-CoA dehydrogenase, mitochondrial)
- acdh-8 (medium-chain acyl-CoA dehydrogenase)
- acds-10 (Acyl-CoA dehydrogenase family member 11)
- acox-1.1 (Acyl-coenzyme A oxidase acox-1.1)
- acox-1.2 (Acyl-coenzyme A oxidase acox-1.2)
- acox-1.3 (Acyl-coenzyme A oxidase acox-1.3)
- acox-1.4 (Acyl-coenzyme A oxidase acox-1.4)
- acox-1.5 (putative acyl-coenzyme A oxidase acox-1.5)
- acox-1.6 (Acyl-coenzyme A oxidase)
- acox-3 (Acyl-coenzyme A oxidase acox-3)
- asm-1 (Sphingomyelin phosphodiesterase 1)
- asm-2 (Sphingomyelin phosphodiesterase 2)
- asm-3 (Putative sphingomyelin phosphodiesterase asm-3;Sphingomyelin phosphodiesterase)
- B0272.3 (putative 3-hydroxyacyl-CoA dehydrogenase B0272.3)
- B0272.4 (enoyl-CoA hydratase/isomerase family protein)
- bcmo-1 (Beta,beta-carotene 9',10'-oxygenase)
- bcmo-2 (Beta,beta-carotene 9',10'-oxygenase)
- C05C10.3 (putative succinyl-CoA:3-ketoacid coenzyme A transferase, mitochondrial)
- C17C3.1 (Acyl-coenzyme A thioesterase 8)
- C17C3.3 (Acyl-coenzyme A thioesterase 8)
- C29E4.10 (Putative galactocerebrosidase)
- C32E8.9 (Ethylmalonyl-CoA decarboxylase)
- C37E2.10 (FAR-17a/AIG1-like protein)
- C37E2.2 (FAR-17a/AIG1-like protein)
- C37E2.3 (FAR-17a/AIG1-like protein)
- C37H5.13 (Acetyltransferase;Acyl-coenzyme A thioesterase 8;RRM_2 domain-containing protein)
- cpt-1 (carnitine O-palmitoyltransferase)
- cpt-2 (Calponin-homology (CH) domain-containing protein;Choline/carnitine acyltransferase domain-containing protein)
- cTel55X.1 (Androgen-induced gene 1 protein;FAR-17a/AIG1-like protein)
- D2021.4 (Acyl-CoA thioesterase-like C-terminal domain-containing protein;HotDog ACOT-type domain-containing protein)
- dagl-2 (sn-1-specific diacylglycerol lipase)
- decr-1.1 (putative oxidoreductase F53C11.3)
- decr-1.2 (putative 2,4-dienoyl-CoA reductase decr-1.2)
- decr-1.3 (putative 2,4-dienoyl-CoA reductase 3)
- dhs-16 (3beta-hydroxysteroid dehydrogenase dhs-16)
- dhs-28 (Ketoreductase domain-containing protein)
- ech-1.1 (Trifunctional enzyme subunit alpha, mitochondrial)
- ech-1.2 (Trifunctional enzyme subunit alpha, mitochondrial)
- ech-4 (Delta(3),Delta(2)-enoyl-CoA isomerase)
- ech-5 (Enoyl-CoA hydratase, mitochondrial)
- ech-6 (putative enoyl-CoA hydratase, mitochondrial)
- ech-7 (putative enoyl-CoA hydratase, mitochondrial)
- ech-8 (Enoyl-CoA Hydratase)
- ech-9 (Enoyl-CoA Hydratase)
- etfa-1 (putative electron transfer flavoprotein subunit alpha, mitochondrial)
- etfb-1 (Electron transfer flavoprotein subunit beta)
- F25E2.3 (Acyl-CoA thioesterase II)
- F37A4.1 (alpha/beta hydrolase)
- F42G2.7 (Phytanoyl-CoA dioxygenase;phytanoyl-CoA dioxygenase)
- F49E10.2 (Carotenoid oxygenase)
- F54C8.1 (putative 3-hydroxyacyl-CoA dehydrogenase F54C8.1)
- F54D5.7 (putative glutaryl-CoA dehydrogenase, mitochondrial)
- F58A6.1 (Delta(3,5)-Delta(2,4)-dienoyl-CoA isomerase, mitochondrial)
- faah-1 (Fatty acid amide hydrolase 1)
- faah-2 (fatty acid amide hydrolase)
- faah-3 (Amidase domain-containing protein)
- faah-4 (Monoglyceride lipase faah-4)
- faah-5 (Amidase domain-containing protein)
- faah-6 (Amidase domain-containing protein)
- fitm-2 (Acyl-coenzyme A diphosphatase FITM2)
- gba-1 (Putative glucosylceramidase 1)
- gba-2 (Putative glucosylceramidase 2)
- gba-3 (Putative glucosylceramidase 3)
- gba-4 (Putative glucosylceramidase 4)
- gpcp-1 (Putative glycerophosphocholine phosphodiesterase GPCPD1 homolog 1)
- gpcp-2 (Putative glycerophosphocholine phosphodiesterase GPCPD1 homolog 2)
- hacd-1 (3-hydroxyacyl-CoA dehydrogenase)
- hacl-1 (2-hydroxyacyl-CoA lyase)
- hadb-1 (putative 3-ketoacyl-CoA thiolase)
- hphd-1 (Hydroxyacid-oxoacid transhydrogenase, mitochondrial)
- hpo-13 (Non-lysosomal glucosylceramidase)
- ipla-1 (Intracellular phospholipase A1)
- ipla-2 (Intracellular phospholipase A2)
- lipl-4 (Lipase lipl-4)
- lpin-1 (LNS2/PITP domain-containing protein)
- maoc-1 (MaoC-like domain-containing protein)
- mlt-8 (uncharacterized protein)
- mmcm-1 (putative methylmalonyl-CoA mutase, mitochondrial)
- nhr-10 (Nuclear hormone receptor family member nhr-10)
- nhr-68 (NR LBD domain-containing protein;Nuclear hormone receptor family member nhr-68)
- pccb-1 (Propionyl-CoA carboxylase beta chain, mitochondrial)
- phyh-1 (phytanoyl-CoA dioxygenase)
- plc-1 (1-phosphatidylinositol 4,5-bisphosphate phosphodiesterase epsilon-1;Phosphoinositide phospholipase C)
- plc-3 (1-phosphatidylinositol 4,5-bisphosphate phosphodiesterase gamma plc-3)
- pld-1 (Phospholipase)
- pmp-1 (ABC transporter domain-containing protein)
- pmp-2 (Peroxisomal Membrane Protein related)
- pmp-3 (ATP-binding cassette sub-family D member 4)
- pmp-4 (ABC transporter domain-containing protein)
- pmp-5 (ABC transmembrane type-1 domain-containing protein;ABC transporter domain-containing protein)
- R05D11.9 (Sphingomyelin phosphodiesterase 4)
- R08F11.1 (Glycosyl-hydrolase family 116 catalytic region domain-containing protein;Non-lysosomal glucosylceramidase)
- spl-1 (Sphingosine-1-phosphate lyase)
- spl-2 (sphinganine-1-phosphate aldolase)
- spl-3 (sphinganine-1-phosphate aldolase)
- T26C12.1 (2-hydroxyacyl-CoA lyase 2)
- T27F6.6 (Putative neutral sphingomyelinase)
- W02F12.2 (Alkaline ceramidase)
- Y25C1A.13 (Delta(3,5)-Delta(2,4)-dienoyl-CoA isomerase, mitochondrial)
- Y87G2A.2 (Acyl-coenzyme A thioesterase 8)
- ZK550.6 (putative phytanoyl-CoA dioxygenase)

Identifier: GO:0016042
Synonyms: lipid breakdown; lipid catabolism; lipid degradation; lipolysis
Parent terms: is a lipid metabolic process; is a catabolic process
Child terms with annotated genes: steroid catabolic process (1); isoprenoid catabolic process (3); fatty acid catabolic process (72); phospholipid catabolic process (12); glycolipid catabolic process (8); sphingolipid catabolic process (17); intestinal lipid catabolic process (1); glycerolipid catabolic process (14); fatty acid derivative catabolic process (4)
